Organism: Homo sapiens
Source: Harmonizome dataset NURSA Protein Complexes
Set type: protein complex
Association: protein-protein complex associations by identification of protein in complex recovered using IP-MS
Measurement: protein complex by immuno-precipitation followed by mass spectrometry

Genes (141):
- TUBB4B (tubulin beta 4B class IVb)
- GTF2I (general transcription factor IIi)
- JMJD1C (jumonji domain containing 1C)
- MAP4K2 (mitogen-activated protein kinase kinase kinase kinase 2)
- CLTC (clathrin heavy chain)
- TUBA4A (tubulin alpha 4a)
- PPP2R3B (protein phosphatase 2 regulatory subunit B''beta)
- PCBP2 (poly(rC) binding protein 2)
- MED21 (mediator complex subunit 21)
- DDX39A (DExD-box helicase 39A)
- MED22 (mediator complex subunit 22)
- NUCLEOLIN (nucleolin multifunctional protein)
- MED27 (mediator complex subunit 27)
- FAM124A (family with sequence similarity 124 member A)
- NAALADL1 (N-acetylated alpha-linked acidic dipeptidase like 1)
- MED12 (mediator complex subunit 12)
- JUNB (JunB proto-oncogene, AP-1 transcription factor subunit)
- HSPD1 (heat shock protein family D (Hsp60) member 1)
- SNRPD3 (small nuclear ribonucleoprotein D3 polypeptide)
- USP31 (ubiquitin specific peptidase 31)
- PABPC3 (poly(A) binding protein cytoplasmic 3)
- CIZ1 (CDKN1A interacting zinc finger protein 1)
- CENPE (centromere protein E)
- HDAC1 (histone deacetylase 1)
- SSX2IP (SSX family member 2 interacting protein)
- MED18 (mediator complex subunit 18)
- ANKRD17 (ankyrin repeat domain 17)
- LMNA (lamin A/C)
- MED16 (mediator complex subunit 16)
- TUBB2A (tubulin beta 2A class IIa)
- LOC100131831
- HSD17B4 (hydroxysteroid 17-beta dehydrogenase 4)
- HSPA1B (heat shock protein family A (Hsp70) member 1B)
- MED29 (mediator complex subunit 29)
- EFTUD2 (elongation factor Tu GTP binding domain containing 2)
- HSPB1 (heat shock protein family B (small) member 1)
- FNDC11 (fibronectin type III domain containing 11)
- RUVBL1 (RuvB like AAA ATPase 1)
- TF (transferrin)
- MED11 (mediator complex subunit 11)
- MED17 (mediator complex subunit 17)
- COG1 (component of oligomeric golgi complex 1)
- TUBB6 (tubulin beta 6 class V)
- MED30 (mediator complex subunit 30)
- DSG1 (desmoglein 1)
- QKI (QKI, KH domain containing RNA binding)
- TARDBP (TAR DNA binding protein)
- PPP1CB (protein phosphatase 1 catalytic subunit beta)
- C8A (complement C8 alpha chain)
- CDK13 (cyclin dependent kinase 13)
- GSDME (gasdermin E)
- IARS1 (isoleucyl-tRNA synthetase 1)
- HNRNPU (heterogeneous nuclear ribonucleoprotein U)
- SHCBP1 (SHC binding and spindle associated 1)
- U2AF1 (U2 small nuclear RNA auxiliary factor 1)
- FHL3 (four and a half LIM domains 3)
- EEF1A2 (eukaryotic translation elongation factor 1 alpha 2)
- RACGAP1 (Rac GTPase activating protein 1)
- DSP (desmoplakin)
- ANKHD1-EIF4EBP3 (ANKHD1-EIF4EBP3 readthrough)
- MED14 (mediator complex subunit 14)
- RUVBL2 (RuvB like AAA ATPase 2)
- NONO (non-POU domain containing octamer binding)
- CDC42BPA (CDC42 binding protein kinase alpha)
- DYNC1H1 (dynein cytoplasmic 1 heavy chain 1)
- TAB1 (TGF-beta activated kinase 1 (MAP3K7) binding protein 1)
- MFAP5 (microfibril associated protein 5)
- SFPQ (splicing factor proline and glutamine rich)
- HSPA5 (heat shock protein family A (Hsp70) member 5)
- HSP90AB1 (heat shock protein 90 alpha family class B member 1)
- CDC5L (cell division cycle 5 like)
- CPD (carboxypeptidase D)
- CCAR2 (cell cycle and apoptosis regulator 2)
- SP1 (Sp1 transcription factor)
- NUMA1 (nuclear mitotic apparatus protein 1)
- USF2 (upstream transcription factor 2, c-fos interacting)
- ZNFX1 (zinc finger NFX1-type containing 1)
- C4B (complement C4B (Chido/Rodgers blood group))
- RFC2 (replication factor C subunit 2)
- MED13 (mediator complex subunit 13)
- YWHAZ (tyrosine 3-monooxygenase/tryptophan 5-monooxygenase activation protein zeta)
- MED24 (mediator complex subunit 24)
- DLST (dihydrolipoamide S-succinyltransferase)
- HEBP2 (heme binding protein 2)
- MED23 (mediator complex subunit 23)
- SPTAN1 (spectrin alpha, non-erythrocytic 1)
- MED8 (mediator complex subunit 8)
- MED1 (mediator complex subunit 1)
- KHDRBS1 (KH RNA binding domain containing, signal transduction associated 1)
- SPACA7 (sperm acrosome associated 7)
- HSPA8 (heat shock protein family A (Hsp70) member 8)
- HSPA6 (heat shock protein family A (Hsp70) member 6)
- TUBA1C (tubulin alpha 1c)
- PPP1CA (protein phosphatase 1 catalytic subunit alpha)
- MAP3K7 (mitogen-activated protein kinase kinase kinase 7)
- PABPC1 (poly(A) binding protein cytoplasmic 1)
- KIF23 (kinesin family member 23)
- MED4 (mediator complex subunit 4)
- CBX4 (chromobox 4)
- LRRC1 (leucine rich repeat containing 1)
- MED25 (mediator complex subunit 25)
- RC3H1 (ring finger and CCCH-type domains 1)
- PHC3 (polyhomeotic homolog 3)
- FLNA (filamin A)
- HSPA2 (heat shock protein family A (Hsp70) member 2)
- YWHAQ (tyrosine 3-monooxygenase/tryptophan 5-monooxygenase activation protein theta)
- PRPF19 (pre-mRNA processing factor 19)
- YWHAG (tyrosine 3-monooxygenase/tryptophan 5-monooxygenase activation protein gamma)
- TUBA3E (tubulin alpha 3e)
- CSPG4 (chondroitin sulfate proteoglycan 4)
- SF3B3 (splicing factor 3b subunit 3)
- SEC14L4 (SEC14 like lipid binding 4)
- TUBB (tubulin beta class I)
- MED26 (mediator complex subunit 26)
- SLC61A1 (solute carrier family 61 member 1)
- YWHAE (tyrosine 3-monooxygenase/tryptophan 5-monooxygenase activation protein epsilon)
- DHX57 (DExH-box helicase 57)
- CDK19 (cyclin dependent kinase 19)
- DVL2 (dishevelled segment polarity protein 2)
- PPP1R13L (protein phosphatase 1 regulatory subunit 13 like)
- HCFC1 (host cell factor C1)
- JUND (JunD proto-oncogene, AP-1 transcription factor subunit)
- HRG (histidine rich glycoprotein)
- EEF1G (eukaryotic translation elongation factor 1 gamma)
- HSPA1L (heat shock protein family A (Hsp70) member 1 like)
- USF1 (upstream transcription factor 1)
- RPS3 (ribosomal protein S3)
- MED31 (mediator complex subunit 31)
- RPS16 (ribosomal protein S16)
- TPR (translocated promoter region, nuclear basket protein)
- SF3B2 (splicing factor 3b subunit 2)
- DDX17 (DEAD-box helicase 17)
- PABPC4 (poly(A) binding protein cytoplasmic 4)
- RPL11 (ribosomal protein L11)
- PCMT1 (protein-L-isoaspartate (D-aspartate) O-methyltransferase)
- KL (klotho)
- SLC19A3 (solute carrier family 19 member 3)
- PDCD6 (programmed cell death 6)
- VIM (vimentin)
- MED9 (mediator complex subunit 9)
- EEF1A1 (eukaryotic translation elongation factor 1 alpha 1)

Set: BL3734 (CBX4)
